# intermediate part of PHyB

Organism: Mus musculus
Source: Enrichr library Allen Brain Atlas
Set type: genes expressed above or below the brain average in a brain structure
Resource: http://www.brain-map.org/

Up-regulated or higher (301):
Nr5a1, Mgp, Gpc4, Slc5a11, Dusp19, Pafah2, Myl6b, C10ORF10, Hspa13, Cdh23, Ydjc, Fhl1, C6ORF15, Alpi, Frg1, Tent5a, Ldoc1, Ascl1, Fgfr3, Wif1, Kif2c, Aspn, Nme3, Dcxr, Iapp,
Foxb1, Pcdh17, Frmpd2, C12ORF10, Sdc2, Nts, Tgfbr1, Wdr6, Itih3, Rbbp9, Cabyr, Arhgap36, Mycbpap, Samhd1, Gabrq, Qpct, Smad2, Dera, Sptlc3, N4bp1, Macrod1, Slc18a2, Rpa3, Plagl1, Epm2aip1,
Nfil3, Fxyd6, Vash2, Plpp2, Prpsap2, Donson, Nkain2, Nxph4, Trhr, Tekt1, Fah, Gpn3, Otx1, Lair1, Baiap2l1, Ucp1, Cbx5, Esr1, Isl2, Ccdc78, Spon2, Creb3l3, Pigl, Arg1, Tmed4,
Ddx39b, Hc, Scara5, Lrrc42, Slc12a4, Slc24a1, Adra2a, Csn2, Dph2, Pdia2, Cdhr2, Jarid2, Slc25a32, Atoh1, Pitx2, Il27ra, Esyt3, Atxn1, Rbmx2, Slc6a3, Cd300e, Fbxl4, Rbbp6, Zp3, Fgf3,
Gal, Vwa1, Vat1, Abca9, Spint2, Cwc25, Galns, C1qtnf3, Il17f, Akr1b10, Cd5, Spag16, Ccdc7a, Insl5, Lsamp, Tac2, Cul7, Gpr35, Grn, Ngb, Gpr101, Vps11, Pmch, Gba1, KIAA0355,
Marcksl1, Tmem183a, Gpld1, Adamts1, Scg2, Alppl2, Rcn1, Mov10l1, Itm2a, Gpr62, Tmem176a, Hcrt, Lap3, Kmt5c, Tigd2, Gtpbp10, Hdc, Get1, Msrb2, Adm, Plcd1, Guf1, Smpd2, Tmub1, Galr1,
Bspry, Cd200r1, Amhr2, Arsk, Gnai2, Btn1a1, Icam4, Vmo1, Use1, Bpifa2, Accs, Mrgpre, ZNF519, Acp2, Rpl3l, Cd320, Fezf1, Stat5b, Tacr3, Itgb6, Tbxas1, Pcdhb3, Phospho2, Rhebl1, Bcs1l,
Peg10, Gsta3, Rnase4, Gpx3, Cftr, Col6a6, Lmo1, Sfxn1, Zdbf2, Dclre1b, Arl10, Tmbim6, Wfdc5, Pip, Fbp2, Or56a3, Isl1, Igf2, Hpx, Luc7l, Mpo, Ggt1, Cdk20, Abhd4, Shisa4,
Shd, UGT1A4, Baiap3, Gabrp, Spats1, Magel2, Bhlha15, Zfp618, Dnajc16, Wee2, Cd81, Shq1, P2rx3, Tnfrsf17, Jag1, Arl6, Syce1, Rbl1, Chaf1a, Tmx1, Cln3, Slc16a10, Mogat2, Pcsk1, Muc13,
Pcbd1, Ints9, Dhrs7c, Cwc15, Tmem168, Adcyap1, D2hgdh, Gast, Gzmk, Ttll8, Rhod, Cd8b1, Gtf2h2, Pik3c2a, C19ORF47, Ifrd2, Ccdc82, Mttp, Adamts2, Cmtm7, Pcsk1n, Eml6, Fbxo10, Sox11, Art4,
Rab27a, Dlk1, Sp1, Vwa3a, Mesd, Nenf, Bex4, Ctxn2, Ghrhr, Cnr2, Tnrc6a, Pkp3, Lars2, Armcx3, Lmbr1l, Krt14, Marveld3, Eaf2, Bsx, Efcab5, Slc25a15, Or10v1, Enox2, Sema4a, Sft2d2,
Tfap2e, Calcr, Podxl2, Pdilt, Otp, Asb4, P2ry10, Zcchc12, Cartpt, Fzd5, Masp2, Chsy1, Lepr, Anks6, Fbln1, Tmem176b, Rnase10, Kif17, C6ORF211, Unc119, Timp1, Plscr1, Slc25a38, Lgals2, Odad4,
Gcgr

Down-regulated or lower (300):
Acbd5, Adgrb1, Adgrl1, Adora1, Adprhl1, Adra1a, Agr3, Agtpbp1, Ambp, Ankrd34c, Aoc3, Arid5a, Arl11, Arl4d, Asap1, Atg12, Atp10a, ATP5J2-PTCD1, B3galt1, B3gat3, Bmal1, BOD1L1, Brsk2, Bud13, C11ORF87,
C12ORF65, C14ORF80, C20ORF196, C2ORF70, C4ORF36, C8ORF34, C9ORF9, Cacnb4, Ccdc134, Ccdc18, Ccdc28b, CCL3L3, Ccng2, Ccny, Cd207, Cd72, Cdh7, Cdk5rap2, Cds1, Chm, Chmp2b, Cibar1, Clec16a, Clybl, Cntn4,
Col4a6, Cox4i2, Cox6a1, Cpeb1, Crisp1, Csgalnact1, Cstf1, Ctnna2, Cxxc5, CYP2C18, Ddx49, Dixdc1, Dlgap3, Dnajb14, Drc7, E2f2, Ehd2, Eif1ax, Eml1, Evi5, Exoc4, Exoc8, Fbxl17, Fbxo33, Fibcd1,
Fktn, Foxi3, Foxk1, Fpgt, Gfod1, Gins2, Gipr, Glt1d1, Gmppb, Gpkow, Gpr135, Grpel2, Gspt1, Gtf2h5, Gtsf1l, Gucy1a2, Hapln1, Has3, Hif1an, Hkdc1, Hpgds, Hps4, Hs6st1, Hsd17b14, Ift46,
Il1rapl2, Il36g, Insc, Ints5, Ints6, Intu, Itpr1, Jagn1, Jmjd1c, Kcnab1, Kcnh2, Kcnj12, Kcp, Kctd17, Kdm5c, KIAA1377, KIAA1549L, Kif27, Klf13, Klhl32, Kpna2, Krt35, Krt75, Lama3, Laptm4b,
Lmnb2, Lmtk2, Lpp, Lrrtm3, Lsm14b, Ly6g5c, Bap1, Mc2r, Mchr1, Meis2, Metap1, Mfap3l, Mgat5, Mgat5b, Mitf, Mob4, Mphosph8, Mpp7, Mrpl34, Mrps24, Msh3, Mtpap, Mtrf1l, Musk, Mxd1,
Mycbp, Mylpf, Myo5c, Naa50, Napa, Ncbp1, Ncbp2, Neb, Nek1, Net1, Nploc4, Ntrk3, Or13j1, Otog, P3h2, Pacsin3, Parp1, Patl2, Pcdha7, Pcdhac2, Pcdhb6, Pcgf3, Pde6c, Pdp2, Pgbd5,
Pgk2, Pgs1, Pias3, Pigm, Pik3cb, Plaa, Plekhg4, Plpbp, Polh, Polrmt, Ppargc1b, Ppdpf, Ppm1j, Ppp1r3d, Ppp2r2a, Prss56, Psmd12, Psmd5, Ptger3, Ptk7, PTPN20B, Ptpru, Purg, Pus7l, Qrich1,
Rab10, Rab11fip5, Rab33b, Rab7, Rabep1, Rad52, Ralgps1, Rasa2, Rbbp4, Rdh11, Rhot1, Rigi, Rint1, Rnf103, Rnf20, Rnf4, Rnft2, Ro60, Rufy4, Rwdd3, Scfd1, Scn8a, Seh1l, Selenoi, Sema3g,
Septin2, Sfmbt2, Shroom2, SIGLEC8, Slc25a37, Slc25a40, Slc25a44, Slc25a47, Slc38a12, Slitrk4, Smad1, Smoc2, Snap23, Snn, Snrpd3, Snx17, Snx31, Soat1, Spsb3, Srsf9, Stard3, Rp2, Suds3, Tab1, Taf11,
Taf5l, Tapt1, Tas2r138, Tbc1d9, Tbx21, Tchhl1, Terf2, Tlk1, Tlk2, Tmc1, Tmed5, Tmem178, Tmem216, Tmem220, Tmem74, Tpcn1, Tppp2, Traf3, Trim10, Trim23, Trim36, Trim37, Trmt61a, Trp53inp2, Tspan5,
Tspyl5, Ttc39b, Twist1, Txlng, Tymp, Ube2d1, Ube2u, Ube3b, Uggt2, Umodl1, Vps25, Vps36, Wscd2, Zbtb16, Zc3h12c, Zdhhc21, Zfp277, Zfp341, Zfp608, Zfp652, Zfp804a, Zmat3, ZNF180, ZNF729, Znhit2
